microRNA set: SNAP25
Species: Homo sapiens
Database: miEAA, miRTarBase mature

microRNAs (25):
- hsa-miR-103a-2-5p
- hsa-miR-136-5p
- hsa-miR-1825
- hsa-miR-192-3p
- hsa-miR-194-3p
- hsa-miR-199a-5p
- hsa-miR-199b-5p
- hsa-miR-19a-5p
- hsa-miR-19b-1-5p
- hsa-miR-19b-2-5p
- hsa-miR-208a-5p
- hsa-miR-208b-5p
- hsa-miR-27a-5p
- hsa-miR-29b-1-5p
- hsa-miR-3157-5p
- hsa-miR-3925-3p
- hsa-miR-4480
- hsa-miR-4776-3p
- hsa-miR-515-5p
- hsa-miR-519e-5p
- hsa-miR-641
- hsa-miR-6728-3p
- hsa-miR-6819-3p
- hsa-miR-6877-3p
- hsa-miR-766-3p
